# bullosa

Organism: Homo sapiens
Source: Harmonizome dataset GeneRIF Biological Term Annotations
Set type: biological term
Association: gene-biological term associations from literature-supported statements describing functions of genes
Measurement: association by literature curation

Genes (35):
- SERPINH1 (serpin family H member 1)
- KRT18 (keratin 18)
- KRT2 (keratin 2)
- DST (dystonin)
- IGFBP3 (insulin like growth factor binding protein 3)
- LAMA3 (laminin subunit alpha 3)
- TGFB1 (transforming growth factor beta 1)
- SLCO1B3 (solute carrier organic anion transporter family member 1B3)
- HLA-DRB1 (major histocompatibility complex, class II, DR beta 1)
- CHRNE (cholinergic receptor nicotinic epsilon subunit)
- ITGB4 (integrin subunit beta 4)
- TGM5 (transglutaminase 5)
- PLEC (plectin)
- FLI1 (Fli-1 proto-oncogene, ETS transcription factor)
- HMGB1 (high mobility group box 1)
- COL1A1 (collagen type I alpha 1 chain)
- LAMC2 (laminin subunit gamma 2)
- IL31 (interleukin 31)
- MMP1 (matrix metallopeptidase 1)
- VIM (vimentin)
- TGM2 (transglutaminase 2)
- RPS27A (ribosomal protein S27a)
- DSP (desmoplakin)
- G0S2 (G0/G1 switch 2)
- KRT14 (keratin 14)
- COL16A1 (collagen type XVI alpha 1 chain)
- LDLR (low density lipoprotein receptor)
- EXPH5 (exophilin 5)
- COL7A1 (collagen type VII alpha 1 chain)
- ITGA6 (integrin subunit alpha 6)
- KRT5 (keratin 5)
- KRT1 (keratin 1)
- COL17A1 (collagen type XVII alpha 1 chain)
- LAMB3 (laminin subunit beta 3)
- FN1 (fibronectin 1)
